# p75NTR recruits signalling complexes

Organism: Rattus norvegicus
Source: Reactome, Enrichment Map gene sets
Note: members projected from human orthologs

Genes (13):
Prkci, Ikbkb, Irak1, Ripk2, Ubc, Myd88, Ubb, Rps27a, Ngfr, Sqstm1, Ubbl1, Ngf, Traf6

Identifier: 10184941
